Gene list: cortical protein anchoring (GO:0032065)
Species: Drosophila melanogaster
Database: FlyEnrichr library GO Biological Process GeneRIF Predicted zscore
Set type: genes predicted for the term from their co-expression with genes already linked to it

Genes (33):
- cnk (connector enhancer of ksr)
- Rab35 (Rab35)
- Klp61F (Kinesin-like protein at 61F)
- Nup154 (Nucleoporin 154kD)
- mei-41 (meiotic 41)
- Spc105R (Spc105-related)
- SMC1 (Structural maintenance of chromosomes 1)
- emb (embargoed)
- Cul4 (Cullin 4)
- ncd (non-claret disjunctional)
- Akt (Akt kinase)
- Sym (Symplekin)
- cpb (capping protein beta)
- krimp (krimper)
- sti (sticky)
- Nup214 (Nucleoporin 214kD)
- E2f1 (E2F transcription factor 1)
- pds5 (precocious dissociation of sisters 5)
- feo (fascetto)
- Phf7 (PHD finger protein 7)
- BubR1 (Bub1-related kinase)
- Iswi (Imitation SWI)
- Ge-1 (Ge-1)
- PolH (DNA polymerase eta)
- pav (pavarotti)
- ena (enabled)
- Vang (Van Gogh)
- step (steppke)
- vimar (visceral mesodermal armadillo-repeats)
- cmet (CENP-meta)
- mst (misato)
- dos (daughter of sevenless)
- rod (rough deal)
